Depletion of mitochondrial DNA
Homo sapiens, DisGeNET, all sources

UMLS: C0342782
Class: Disease or Syndrome

Score 0.1 to 0.3 (6):
- TK2 (thymidine kinase 2)
- POLG (DNA polymerase gamma, catalytic subunit)
- TFAM (transcription factor A, mitochondrial)
- FBXL4 (F-box and leucine rich repeat protein 4)
- DGUOK (deoxyguanosine kinase)
- MPV17 (mitochondrial inner membrane protein MPV17)

Score below 0.1, mostly text-mined (30):
SUCLA2 RRM2B TWNK SUCLG1 POLG2 DGKB DGKE SLC25A21 ACO2 PARP1 CASP3 CD44 CS DTYMK FXN HIF1A IRS1 OPA1 PIK3CA PIK3CB PIK3CD PIK3CG SMN1 SMN2 VEGFA
TOMM20 MFN2 PPA2 TRMU CHMP1B
